Organism: Saccharomyces cerevisiae S288C
Source: Gene Ontology annotations
Aspect: biological process
Evidence codes: IMP mutant phenotype

Genes annotated directly (2):
- GAL4 (galactose-responsive transcription factor GAL4): involved in, IMP PMID:20979343
- GAL80 (transcription regulator GAL80): involved in, IMP PMID:20979343

Complexes and other annotated entities (1):
- GAL4-GAL80 transcription repressor complex: involved in, IMP PMID:20979343

Further genes annotated to more specific terms (2):
GAL1, GAL3

GO term: regulation of transcription from RNA polymerase II promoter by galactose
Any process involving galactose that modulates the frequency, rate or extent of transcription from an RNA polymerase II promoter.
Identifier: GO:0000431
Parent terms: is a regulation of transcription by galactose; is a carbon catabolite regulation of transcription from RNA polymerase II promoter
Child terms with annotated genes: positive regulation of transcription from RNA polymerase II promoter by galactose (3)
